Blood expression cluster 8: Plasmacytoid DCs - Unknown function
Homo sapiens, Human Protein Atlas

Genes (236):
AXL, CDPF1, CLCN5, TMEM268, SCML2, COL24A1, RASSF8, NPR2, STK32B, CNOT6, ADAT3, TRMT44, FECH, GSTM5, DUSP5, YPEL1, CACTIN, CETP, FIZ1, RIMS3, CTSV, VIPR2, LTBP2, HSPG2, TMEM8B,
LTV1, DDX24, BGLAP, PLP1, KLHL33, ATG101, BAIAP2L1, MAP1A, SGSM3, SLC25A28, SRPK3, CFAP410, DAAM1, MED9, SPATA7, KLRF2, PARP10, TRIP10, RASGEF1B, HMGN3, PPIB, TIFAB, CLEC4C, FUNDC2, PXDN,
RBM15B, NOPCHAP1, PTK7, GARNL3, CXCR3, SIDT1, PLAC8, SUMO3, NGFR, CREB3L2, RAI1, ZMYM4, LMAN2L, TOP2B, RARRES2, MMP11, GPR39, EIF4G1, USP24, CBX6, PAXX, PRIM2, HHAT, ZNF521, CARD11,
RAB40B, GZMB, HYI, RPS6KL1, SERINC2, GET1-SH3BGR, NDUFB7, ZDHHC9, PRR3, SLC7A11, TTC24, LRRC14B, ABCA2, DCTN6, CSNK1E, PPP6R1, TMEM129, KCNK17, CCDC107, ABI2, MAFIP, OSTC, PDK2, PSMC3IP, HS3ST1,
BRF1, NPRL3, B3GALT6, HACE1, ENSG00000269533, GUCA1A, KIF26B, SRF, PTGES3L, CFAP251, BRME1, LTK, METTL8, LARP1B, ENSG00000268083, SUCNR1, DTWD1, MTERF3, WASF1, TMEM98, OFD1, LGMN, SPRED2, PHYHD1, CLIC3,
METTL13, OR3A3, LARP1, FBRS, PTGDS, PROC, PLXNA4, FPGS, TMEM141, HHIP, ZNF385C, SCN9A, MAPKAPK2, NECTIN1, TIMM21, PACSIN1, SLC23A1, RMDN3, NUS1, TLCD5, ARHGAP42, CIB2, PLEKHD1, BEND6, MGP,
LLGL2, NOTCH3, LTBP4, TMEM259, MCC, GRSF1, TEX2, YLPM1, PAIP1, RNASEH2C, PLAAT3, TMEM39A, ZNF888, MIF4GD, LOC114841035, TMEM94, AEBP1, RUNX2, GRAMD1B, EPDR1, TTC39A, NLRP7, SLC35F3, PHB1, MRPL14,
ZNF556, ADGRL1, AP3D1, EIF2AK4, FHIP1A, MYPN, DAB2, DNASE1L3, LAMP5, SERPINF1, SLC12A2, SLAMF7, PGBD1, NCR2, PLA2G6, TDRD1, GLO1, ZNF362, SHE, CERS6, AZIN2, CYYR1, NIBAN3, NDUFA8, BSPRY,
LETM1, RCC2, SNRNP25, ITM2C, ACOT7, DYRK3, MBTPS2, TUBB6, ABCB6, AVEN, PARK7, ZFYVE26, PDIA3, CD2AP, PALD1, SEMA5A, KDM4D, DPPA4, IGFBP3, OTUD6B, TEF, SMARCD1, FOXK2, NGLY1, RTKN,
BYSL, NRP1, SMIM5, TRMT5, SIK1, MEF2D, FOXRED2, SERPINF2, ZDHHC14, TMEM109, MAGED1
